inner acrosomal membrane
Homo sapiens, Gene Ontology annotations

The acrosomal membrane region that underlies the acrosomal vesicle and is located toward the sperm nucleus. This region is responsible for molecular interactions allowing the sperm to penetrate the zona pellucida and fuses with the egg plasma membrane.

Identifier: GO:0002079
Parent terms: is a cytoplasmic vesicle membrane; part of acrosomal membrane
Aspect: cellular component
Evidence codes: IBA biological aspect of ancestor; IDA direct assay; IEA electronic annotation; ISS sequence or structural similarity

Genes annotated directly (7):
- CD46 (CD46 molecule): located in, IEA
- EQTN (equatorin): is active in, IBA | located in, ISS; IEA
- IZUMO3 (IZUMO family member 3): located in, ISS; IEA
- SPACA1 (sperm acrosome associated 1): located in, IEA
- SPACA4 (sperm acrosome associated 4): located in, IDA PMID:37377732; IEA
- TMCO2 (transmembrane and coiled-coil domains 2): located in, ISS; IEA
- TMEM190 (transmembrane protein 190): is active in, IBA | located in, IEA
